microRNA set: Hepatitis B (part 1 of 2)
Species: Homo sapiens
Database: miEAA, KEGG mature

microRNAs (1864):
hsa-let-7a-3p, hsa-let-7a-5p, hsa-let-7b-3p, hsa-let-7b-5p, hsa-let-7c-3p, hsa-let-7c-5p, hsa-let-7d-5p, hsa-let-7e-5p, hsa-let-7f-1-3p, hsa-let-7f-2-3p, hsa-let-7f-5p, hsa-let-7g-5p, hsa-let-7i-5p, hsa-miR-1-3p, hsa-miR-100-3p, hsa-miR-100-5p, hsa-miR-101-3p, hsa-miR-101-5p, hsa-miR-103a-2-5p, hsa-miR-103a-3p, hsa-miR-103b, hsa-miR-105-5p, hsa-miR-106a-3p, hsa-miR-106a-5p, hsa-miR-106b-3p,
hsa-miR-106b-5p, hsa-miR-107, hsa-miR-10a-3p, hsa-miR-10a-5p, hsa-miR-10b-3p, hsa-miR-10b-5p, hsa-miR-1178-3p, hsa-miR-1178-5p, hsa-miR-1179, hsa-miR-1180-5p, hsa-miR-1181, hsa-miR-1182, hsa-miR-1183, hsa-miR-1185-1-3p, hsa-miR-1185-2-3p, hsa-miR-1185-5p, hsa-miR-1193, hsa-miR-1197, hsa-miR-1199-3p, hsa-miR-1200, hsa-miR-1202, hsa-miR-1206, hsa-miR-1207-3p, hsa-miR-1207-5p, hsa-miR-1208,
hsa-miR-122-5p, hsa-miR-1224-3p, hsa-miR-1224-5p, hsa-miR-1225-3p, hsa-miR-1225-5p, hsa-miR-1226-3p, hsa-miR-1226-5p, hsa-miR-1227-3p, hsa-miR-1227-5p, hsa-miR-1228-3p, hsa-miR-1229-3p, hsa-miR-1229-5p, hsa-miR-122b-3p, hsa-miR-1233-3p, hsa-miR-1233-5p, hsa-miR-1234-3p, hsa-miR-1236-3p, hsa-miR-1237-5p, hsa-miR-1238-5p, hsa-miR-124-3p, hsa-miR-124-5p, hsa-miR-1244, hsa-miR-1245a, hsa-miR-1245b-3p, hsa-miR-1247-3p,
hsa-miR-1248, hsa-miR-1249-5p, hsa-miR-1250-3p, hsa-miR-1251-3p, hsa-miR-1251-5p, hsa-miR-1252-3p, hsa-miR-1253, hsa-miR-1255a, hsa-miR-1255b-5p, hsa-miR-1257, hsa-miR-1258, hsa-miR-125a-3p, hsa-miR-125a-5p, hsa-miR-125b-1-3p, hsa-miR-125b-5p, hsa-miR-126-3p, hsa-miR-126-5p, hsa-miR-1260a, hsa-miR-1260b, hsa-miR-1261, hsa-miR-1264, hsa-miR-1265, hsa-miR-1266-3p, hsa-miR-1266-5p, hsa-miR-1267,
hsa-miR-1268a, hsa-miR-1268b, hsa-miR-1270, hsa-miR-1272, hsa-miR-1273h-5p, hsa-miR-1276, hsa-miR-1277-5p, hsa-miR-1278, hsa-miR-128-1-5p, hsa-miR-128-2-5p, hsa-miR-128-3p, hsa-miR-1281, hsa-miR-1283, hsa-miR-1284, hsa-miR-1285-3p, hsa-miR-1286, hsa-miR-1288-3p, hsa-miR-1288-5p, hsa-miR-129-2-3p, hsa-miR-129-5p, hsa-miR-1292-3p, hsa-miR-1292-5p, hsa-miR-1293, hsa-miR-1294, hsa-miR-1295b-3p,
hsa-miR-1295b-5p, hsa-miR-1296-3p, hsa-miR-1296-5p, hsa-miR-1297, hsa-miR-1301-3p, hsa-miR-1303, hsa-miR-1304-3p, hsa-miR-1304-5p, hsa-miR-1305, hsa-miR-1306-5p, hsa-miR-1307-3p, hsa-miR-130a-3p, hsa-miR-130b-3p, hsa-miR-130b-5p, hsa-miR-132-3p, hsa-miR-1321, hsa-miR-1323, hsa-miR-1324, hsa-miR-133a-3p, hsa-miR-133a-5p, hsa-miR-133b, hsa-miR-134-3p, hsa-miR-134-5p, hsa-miR-1343-3p, hsa-miR-1343-5p,
hsa-miR-135a-5p, hsa-miR-135b-3p, hsa-miR-135b-5p, hsa-miR-136-5p, hsa-miR-137-3p, hsa-miR-138-2-3p, hsa-miR-138-5p, hsa-miR-139-3p, hsa-miR-139-5p, hsa-miR-140-3p, hsa-miR-140-5p, hsa-miR-141-3p, hsa-miR-141-5p, hsa-miR-142-3p, hsa-miR-142-5p, hsa-miR-143-3p, hsa-miR-143-5p, hsa-miR-144-3p, hsa-miR-144-5p, hsa-miR-145-3p, hsa-miR-145-5p, hsa-miR-1468-3p, hsa-miR-146a-3p, hsa-miR-146a-5p, hsa-miR-146b-3p,
hsa-miR-146b-5p, hsa-miR-1470, hsa-miR-147a, hsa-miR-148a-3p, hsa-miR-148a-5p, hsa-miR-148b-3p, hsa-miR-149-3p, hsa-miR-149-5p, hsa-miR-150-3p, hsa-miR-150-5p, hsa-miR-151a-3p, hsa-miR-151a-5p, hsa-miR-151b, hsa-miR-152-3p, hsa-miR-153-3p, hsa-miR-153-5p, hsa-miR-1537-5p, hsa-miR-154-3p, hsa-miR-154-5p, hsa-miR-155-3p, hsa-miR-155-5p, hsa-miR-1587, hsa-miR-15a-3p, hsa-miR-15a-5p, hsa-miR-15b-5p,
hsa-miR-16-1-3p, hsa-miR-16-2-3p, hsa-miR-16-5p, hsa-miR-17-3p, hsa-miR-17-5p, hsa-miR-181a-2-3p, hsa-miR-181a-5p, hsa-miR-181b-2-3p, hsa-miR-181b-3p, hsa-miR-181b-5p, hsa-miR-181c-5p, hsa-miR-181d-5p, hsa-miR-182-3p, hsa-miR-182-5p, hsa-miR-1825, hsa-miR-1827, hsa-miR-183-3p, hsa-miR-183-5p, hsa-miR-184, hsa-miR-185-3p, hsa-miR-185-5p, hsa-miR-186-3p, hsa-miR-186-5p, hsa-miR-187-3p, hsa-miR-187-5p,
hsa-miR-188-3p, hsa-miR-188-5p, hsa-miR-18a-3p, hsa-miR-18a-5p, hsa-miR-18b-3p, hsa-miR-18b-5p, hsa-miR-1908-3p, hsa-miR-1908-5p, hsa-miR-1909-3p, hsa-miR-1909-5p, hsa-miR-190a-3p, hsa-miR-190b-5p, hsa-miR-191-5p, hsa-miR-1910-3p, hsa-miR-1910-5p, hsa-miR-1911-3p, hsa-miR-1911-5p, hsa-miR-1912-3p, hsa-miR-1913, hsa-miR-1914-3p, hsa-miR-1915-3p, hsa-miR-192-3p, hsa-miR-192-5p, hsa-miR-193a-3p, hsa-miR-193a-5p,
hsa-miR-193b-3p, hsa-miR-193b-5p, hsa-miR-194-3p, hsa-miR-194-5p, hsa-miR-195-3p, hsa-miR-195-5p, hsa-miR-196a-3p, hsa-miR-196a-5p, hsa-miR-196b-3p, hsa-miR-196b-5p, hsa-miR-197-3p, hsa-miR-1972, hsa-miR-1976, hsa-miR-198, hsa-miR-199a-3p, hsa-miR-199a-5p, hsa-miR-199b-3p, hsa-miR-199b-5p, hsa-miR-19a-3p, hsa-miR-19a-5p, hsa-miR-19b-1-5p, hsa-miR-19b-2-5p, hsa-miR-19b-3p, hsa-miR-200a-3p, hsa-miR-200b-3p,
hsa-miR-200c-3p, hsa-miR-200c-5p, hsa-miR-202-3p, hsa-miR-202-5p, hsa-miR-203a-3p, hsa-miR-203a-5p, hsa-miR-203b-3p, hsa-miR-203b-5p, hsa-miR-204-3p, hsa-miR-204-5p, hsa-miR-205-5p, hsa-miR-2053, hsa-miR-2054, hsa-miR-206, hsa-miR-208a-3p, hsa-miR-208b-3p, hsa-miR-20a-3p, hsa-miR-20a-5p, hsa-miR-20b-3p, hsa-miR-20b-5p, hsa-miR-21-3p, hsa-miR-21-5p, hsa-miR-210-3p, hsa-miR-211-3p, hsa-miR-211-5p,
hsa-miR-2110, hsa-miR-2113, hsa-miR-2114-5p, hsa-miR-2115-3p, hsa-miR-2115-5p, hsa-miR-2116-3p, hsa-miR-2117, hsa-miR-212-3p, hsa-miR-212-5p, hsa-miR-214-3p, hsa-miR-214-5p, hsa-miR-215-3p, hsa-miR-215-5p, hsa-miR-216a-3p, hsa-miR-216a-5p, hsa-miR-216b-3p, hsa-miR-216b-5p, hsa-miR-217-5p, hsa-miR-218-1-3p, hsa-miR-218-5p, hsa-miR-219a-1-3p, hsa-miR-219a-2-3p, hsa-miR-219b-3p, hsa-miR-22-3p, hsa-miR-22-5p,
hsa-miR-221-3p, hsa-miR-221-5p, hsa-miR-222-3p, hsa-miR-222-5p, hsa-miR-223-3p, hsa-miR-223-5p, hsa-miR-224-3p, hsa-miR-224-5p, hsa-miR-2276-3p, hsa-miR-2276-5p, hsa-miR-2277-3p, hsa-miR-2278, hsa-miR-2355-5p, hsa-miR-2392, hsa-miR-23a-3p, hsa-miR-23a-5p, hsa-miR-23b-3p, hsa-miR-23b-5p, hsa-miR-24-2-5p, hsa-miR-24-3p, hsa-miR-2467-3p, hsa-miR-25-3p, hsa-miR-25-5p, hsa-miR-2681-3p, hsa-miR-2681-5p,
hsa-miR-2682-3p, hsa-miR-2682-5p, hsa-miR-26a-1-3p, hsa-miR-26a-2-3p, hsa-miR-26a-5p, hsa-miR-26b-5p, hsa-miR-27a-3p, hsa-miR-27a-5p, hsa-miR-27b-3p, hsa-miR-27b-5p, hsa-miR-28-3p, hsa-miR-28-5p, hsa-miR-2861, hsa-miR-2909, hsa-miR-296-3p, hsa-miR-296-5p, hsa-miR-297, hsa-miR-298, hsa-miR-299-5p, hsa-miR-29a-3p, hsa-miR-29a-5p, hsa-miR-29b-1-5p, hsa-miR-29b-2-5p, hsa-miR-29b-3p, hsa-miR-29c-3p,
hsa-miR-300, hsa-miR-301a-3p, hsa-miR-301a-5p, hsa-miR-301b-3p, hsa-miR-301b-5p, hsa-miR-302a-3p, hsa-miR-302a-5p, hsa-miR-302b-3p, hsa-miR-302c-3p, hsa-miR-302c-5p, hsa-miR-302d-3p, hsa-miR-302e, hsa-miR-302f, hsa-miR-3064-3p, hsa-miR-3065-3p, hsa-miR-3065-5p, hsa-miR-3074-5p, hsa-miR-30a-3p, hsa-miR-30a-5p, hsa-miR-30b-3p, hsa-miR-30b-5p, hsa-miR-30c-1-3p, hsa-miR-30c-2-3p, hsa-miR-30c-5p, hsa-miR-30d-3p,
hsa-miR-30d-5p, hsa-miR-30e-3p, hsa-miR-30e-5p, hsa-miR-31-3p, hsa-miR-31-5p, hsa-miR-3115, hsa-miR-3119, hsa-miR-3120-3p, hsa-miR-3120-5p, hsa-miR-3121-3p, hsa-miR-3121-5p, hsa-miR-3123, hsa-miR-3124-3p, hsa-miR-3125, hsa-miR-3126-5p, hsa-miR-3127-3p, hsa-miR-3127-5p, hsa-miR-3128, hsa-miR-3129-5p, hsa-miR-3130-5p, hsa-miR-3133, hsa-miR-3134, hsa-miR-3135a, hsa-miR-3135b, hsa-miR-3137,
hsa-miR-3139, hsa-miR-3140-5p, hsa-miR-3143, hsa-miR-3144-3p, hsa-miR-3145-5p, hsa-miR-3147, hsa-miR-3148, hsa-miR-3149, hsa-miR-3150a-3p, hsa-miR-3150b-3p, hsa-miR-3151-3p, hsa-miR-3151-5p, hsa-miR-3152-3p, hsa-miR-3152-5p, hsa-miR-3153, hsa-miR-3154, hsa-miR-3155a, hsa-miR-3155b, hsa-miR-3156-3p, hsa-miR-3156-5p, hsa-miR-3157-3p, hsa-miR-3157-5p, hsa-miR-3158-3p, hsa-miR-3158-5p, hsa-miR-3159,
hsa-miR-3160-3p, hsa-miR-3160-5p, hsa-miR-3161, hsa-miR-3162-3p, hsa-miR-3162-5p, hsa-miR-3163, hsa-miR-3164, hsa-miR-3165, hsa-miR-3166, hsa-miR-3169, hsa-miR-3170, hsa-miR-3173-3p, hsa-miR-3175, hsa-miR-3176, hsa-miR-3177-5p, hsa-miR-3178, hsa-miR-3179, hsa-miR-3180, hsa-miR-3180-3p, hsa-miR-3180-5p, hsa-miR-3183, hsa-miR-3184-5p, hsa-miR-3185, hsa-miR-3187-3p, hsa-miR-3187-5p,
hsa-miR-3188, hsa-miR-3189-3p, hsa-miR-3189-5p, hsa-miR-3190-3p, hsa-miR-3190-5p, hsa-miR-3191-3p, hsa-miR-3191-5p, hsa-miR-3192-3p, hsa-miR-3192-5p, hsa-miR-3194-3p, hsa-miR-3196, hsa-miR-3199, hsa-miR-32-3p, hsa-miR-32-5p, hsa-miR-3200-3p, hsa-miR-3200-5p, hsa-miR-3202, hsa-miR-320a-3p, hsa-miR-320b, hsa-miR-320c, hsa-miR-320e, hsa-miR-323a-3p, hsa-miR-323a-5p, hsa-miR-323b-3p, hsa-miR-324-3p,
hsa-miR-324-5p, hsa-miR-325, hsa-miR-326, hsa-miR-328-3p, hsa-miR-328-5p, hsa-miR-329-3p, hsa-miR-329-5p, hsa-miR-330-3p, hsa-miR-330-5p, hsa-miR-331-3p, hsa-miR-335-3p, hsa-miR-335-5p, hsa-miR-337-3p, hsa-miR-338-3p, hsa-miR-338-5p, hsa-miR-339-3p, hsa-miR-33a-3p, hsa-miR-33a-5p, hsa-miR-33b-5p, hsa-miR-340-3p, hsa-miR-340-5p, hsa-miR-342-3p, hsa-miR-342-5p, hsa-miR-345-3p, hsa-miR-345-5p,
hsa-miR-346, hsa-miR-34a-3p, hsa-miR-34a-5p, hsa-miR-34b-3p, hsa-miR-34b-5p, hsa-miR-34c-5p, hsa-miR-3529-3p, hsa-miR-3529-5p, hsa-miR-3605-5p, hsa-miR-3606-3p, hsa-miR-3609, hsa-miR-361-3p, hsa-miR-361-5p, hsa-miR-3611, hsa-miR-3612, hsa-miR-3613-3p, hsa-miR-3614-3p, hsa-miR-3614-5p, hsa-miR-3615, hsa-miR-3616-3p, hsa-miR-3616-5p, hsa-miR-3617-5p, hsa-miR-3619-5p, hsa-miR-362-3p, hsa-miR-362-5p,
hsa-miR-3620-3p, hsa-miR-3620-5p, hsa-miR-3622a-3p, hsa-miR-3622a-5p, hsa-miR-3622b-3p, hsa-miR-3622b-5p, hsa-miR-363-3p, hsa-miR-363-5p, hsa-miR-3646, hsa-miR-3649, hsa-miR-3650, hsa-miR-3652, hsa-miR-3657, hsa-miR-3658, hsa-miR-3659, hsa-miR-365a-3p, hsa-miR-365a-5p, hsa-miR-365b-3p, hsa-miR-365b-5p, hsa-miR-3661, hsa-miR-3662, hsa-miR-3663-3p, hsa-miR-3663-5p, hsa-miR-3664-3p, hsa-miR-3664-5p,
hsa-miR-3665, hsa-miR-3666, hsa-miR-3667-3p, hsa-miR-3667-5p, hsa-miR-3668, hsa-miR-367-3p, hsa-miR-367-5p, hsa-miR-3671, hsa-miR-3672, hsa-miR-3674, hsa-miR-3678-3p, hsa-miR-3678-5p, hsa-miR-3679-3p, hsa-miR-3679-5p, hsa-miR-3680-3p, hsa-miR-3680-5p, hsa-miR-3681-3p, hsa-miR-3682-5p, hsa-miR-3685, hsa-miR-3688-3p, hsa-miR-3689a-3p, hsa-miR-3689b-3p, hsa-miR-3689c, hsa-miR-3689d, hsa-miR-3690,
hsa-miR-3691-3p, hsa-miR-3691-5p, hsa-miR-3692-3p, hsa-miR-3692-5p, hsa-miR-370-3p, hsa-miR-3714, hsa-miR-371a-3p, hsa-miR-371a-5p, hsa-miR-371b-3p, hsa-miR-371b-5p, hsa-miR-372-3p, hsa-miR-372-5p, hsa-miR-373-3p, hsa-miR-373-5p, hsa-miR-374a-3p, hsa-miR-374a-5p, hsa-miR-374b-3p, hsa-miR-374b-5p, hsa-miR-374c-3p, hsa-miR-374c-5p, hsa-miR-375-3p, hsa-miR-376a-3p, hsa-miR-376a-5p, hsa-miR-376b-3p, hsa-miR-376c-3p,
hsa-miR-377-3p, hsa-miR-377-5p, hsa-miR-378a-3p, hsa-miR-378a-5p, hsa-miR-378b, hsa-miR-378c, hsa-miR-378d, hsa-miR-378e, hsa-miR-378f, hsa-miR-378g, hsa-miR-378h, hsa-miR-378i, hsa-miR-379-5p, hsa-miR-381-3p, hsa-miR-381-5p, hsa-miR-382-3p, hsa-miR-382-5p, hsa-miR-383-3p, hsa-miR-384, hsa-miR-3909, hsa-miR-3910, hsa-miR-3911, hsa-miR-3914, hsa-miR-3915, hsa-miR-3916,
hsa-miR-3918, hsa-miR-3919, hsa-miR-3921, hsa-miR-3922-3p, hsa-miR-3924, hsa-miR-3925-5p, hsa-miR-3926, hsa-miR-3927-3p, hsa-miR-3927-5p, hsa-miR-3928-3p, hsa-miR-3929, hsa-miR-3934-3p, hsa-miR-3934-5p, hsa-miR-3936, hsa-miR-3937, hsa-miR-3940-3p, hsa-miR-3941, hsa-miR-3943, hsa-miR-3972, hsa-miR-3973, hsa-miR-3976, hsa-miR-3977, hsa-miR-3978, hsa-miR-409-3p, hsa-miR-410-3p,
hsa-miR-410-5p, hsa-miR-411-5p, hsa-miR-421, hsa-miR-422a, hsa-miR-423-3p, hsa-miR-423-5p, hsa-miR-424-5p, hsa-miR-425-5p, hsa-miR-4252, hsa-miR-4253, hsa-miR-4254, hsa-miR-4257, hsa-miR-4260, hsa-miR-4261, hsa-miR-4262, hsa-miR-4263, hsa-miR-4264, hsa-miR-4265, hsa-miR-4266, hsa-miR-4267, hsa-miR-4268, hsa-miR-4269, hsa-miR-4270, hsa-miR-4271, hsa-miR-4272,
hsa-miR-4276, hsa-miR-4277, hsa-miR-4279, hsa-miR-4280, hsa-miR-4281, hsa-miR-4282, hsa-miR-4283, hsa-miR-4284, hsa-miR-4286, hsa-miR-4287, hsa-miR-4289, hsa-miR-429, hsa-miR-4290, hsa-miR-4291, hsa-miR-4292, hsa-miR-4294, hsa-miR-4295, hsa-miR-4296, hsa-miR-4297, hsa-miR-4299, hsa-miR-4300, hsa-miR-4301, hsa-miR-4302, hsa-miR-4304, hsa-miR-4306,
hsa-miR-4308, hsa-miR-431-5p, hsa-miR-4310, hsa-miR-4311, hsa-miR-4312, hsa-miR-4314, hsa-miR-4316, hsa-miR-4317, hsa-miR-4318, hsa-miR-4320, hsa-miR-4322, hsa-miR-4323, hsa-miR-4324, hsa-miR-4325, hsa-miR-4327, hsa-miR-4328, hsa-miR-4329, hsa-miR-433-3p, hsa-miR-433-5p, hsa-miR-4330, hsa-miR-4418, hsa-miR-4420, hsa-miR-4423-5p, hsa-miR-4424, hsa-miR-4425,
hsa-miR-4426, hsa-miR-4427, hsa-miR-4428, hsa-miR-4430, hsa-miR-4432, hsa-miR-4433a-3p, hsa-miR-4433a-5p, hsa-miR-4433b-3p, hsa-miR-4433b-5p, hsa-miR-4434, hsa-miR-4435, hsa-miR-4436a, hsa-miR-4436b-3p, hsa-miR-4436b-5p, hsa-miR-4438, hsa-miR-4440, hsa-miR-4441, hsa-miR-4446-3p, hsa-miR-4446-5p, hsa-miR-4447, hsa-miR-4451, hsa-miR-4453, hsa-miR-4454, hsa-miR-4455, hsa-miR-4456,
hsa-miR-4457, hsa-miR-4458, hsa-miR-4463, hsa-miR-4465, hsa-miR-4467, hsa-miR-4468, hsa-miR-4469, hsa-miR-4471, hsa-miR-4472, hsa-miR-4476, hsa-miR-4477a, hsa-miR-4478, hsa-miR-448, hsa-miR-4480, hsa-miR-4481, hsa-miR-4482-3p, hsa-miR-4482-5p, hsa-miR-4483, hsa-miR-4485-5p, hsa-miR-4486, hsa-miR-4487, hsa-miR-4488, hsa-miR-4490, hsa-miR-4492, hsa-miR-4496,
hsa-miR-4498, hsa-miR-449a, hsa-miR-449b-3p, hsa-miR-449b-5p, hsa-miR-449c-5p, hsa-miR-4500, hsa-miR-4504, hsa-miR-4505, hsa-miR-450a-1-3p, hsa-miR-450a-2-3p, hsa-miR-450a-5p, hsa-miR-450b-3p, hsa-miR-450b-5p, hsa-miR-4510, hsa-miR-4512, hsa-miR-4514, hsa-miR-4516, hsa-miR-4517, hsa-miR-4518, hsa-miR-4519, hsa-miR-451a, hsa-miR-451b, hsa-miR-452-5p, hsa-miR-4524a-3p, hsa-miR-4524a-5p,
hsa-miR-4524b-3p, hsa-miR-4524b-5p, hsa-miR-4525, hsa-miR-4527, hsa-miR-4528, hsa-miR-4530, hsa-miR-4531, hsa-miR-4533, hsa-miR-4534, hsa-miR-4536-5p, hsa-miR-4537, hsa-miR-4538, hsa-miR-4539, hsa-miR-454-3p, hsa-miR-454-5p, hsa-miR-455-3p, hsa-miR-455-5p, hsa-miR-4632-3p, hsa-miR-4632-5p, hsa-miR-4633-3p, hsa-miR-4633-5p, hsa-miR-4635, hsa-miR-4638-3p, hsa-miR-4638-5p, hsa-miR-4639-3p,
hsa-miR-4640-5p, hsa-miR-4641, hsa-miR-4642, hsa-miR-4643, hsa-miR-4644, hsa-miR-4645-3p, hsa-miR-4645-5p, hsa-miR-4646-3p, hsa-miR-4646-5p, hsa-miR-4647, hsa-miR-4648, hsa-miR-4649-3p, hsa-miR-4650-3p, hsa-miR-4650-5p, hsa-miR-4651, hsa-miR-4653-5p, hsa-miR-4654, hsa-miR-4656, hsa-miR-4658, hsa-miR-4659a-3p, hsa-miR-4659b-3p, hsa-miR-466, hsa-miR-4660, hsa-miR-4662a-5p, hsa-miR-4662b,
hsa-miR-4664-5p, hsa-miR-4666a-3p, hsa-miR-4666b, hsa-miR-4667-3p, hsa-miR-4668-3p, hsa-miR-4668-5p, hsa-miR-4669, hsa-miR-4671-5p, hsa-miR-4672, hsa-miR-4673, hsa-miR-4675, hsa-miR-4676-3p, hsa-miR-4676-5p, hsa-miR-4677-3p, hsa-miR-4678, hsa-miR-4679, hsa-miR-4680-3p, hsa-miR-4680-5p, hsa-miR-4681, hsa-miR-4682, hsa-miR-4683, hsa-miR-4684-5p, hsa-miR-4685-3p, hsa-miR-4685-5p, hsa-miR-4686,
hsa-miR-4688, hsa-miR-4689, hsa-miR-4690-3p, hsa-miR-4691-3p, hsa-miR-4691-5p, hsa-miR-4692, hsa-miR-4693-5p, hsa-miR-4694-3p, hsa-miR-4694-5p, hsa-miR-4695-3p, hsa-miR-4695-5p, hsa-miR-4696, hsa-miR-4697-3p, hsa-miR-4697-5p, hsa-miR-4698, hsa-miR-4699-3p, hsa-miR-4700-3p, hsa-miR-4701-5p, hsa-miR-4703-3p, hsa-miR-4704-3p, hsa-miR-4705, hsa-miR-4706, hsa-miR-4707-3p, hsa-miR-4708-5p, hsa-miR-4709-3p,
hsa-miR-4710, hsa-miR-4711-3p, hsa-miR-4711-5p, hsa-miR-4712-3p, hsa-miR-4713-5p, hsa-miR-4715-3p, hsa-miR-4716-3p, hsa-miR-4716-5p, hsa-miR-4717-3p, hsa-miR-4718, hsa-miR-4719, hsa-miR-4720-3p, hsa-miR-4720-5p, hsa-miR-4721, hsa-miR-4722-3p, hsa-miR-4722-5p, hsa-miR-4723-3p, hsa-miR-4723-5p, hsa-miR-4724-5p, hsa-miR-4725-3p, hsa-miR-4725-5p, hsa-miR-4726-3p, hsa-miR-4726-5p, hsa-miR-4727-3p, hsa-miR-4727-5p
